Organism: Drosophila melanogaster
Source: Alliance of Genome Resources curated wild-type expression

Genes expressed here (6):
- pk (prickle): (wandering third instar larval stage, immunohistochemistry) PMID:21276947
- Ddc (Dopa decarboxylase): (third instar larval stage, immunohistochemistry) PMID:3297852; (third instar larval stage, in situ reporter) PMID:20698983
- Ret (Ret oncogene): (embryonic stage 16, RNA in situ) PMID:11158593; (embryonic stage 17, RNA in situ) PMID:11158593
- Gr43a (Gustatory receptor 43a): (third instar larval stage, in situ reporter) PMID:23850280
- ChAT (Choline acetyltransferase): (third instar larval stage, in situ reporter) PMID:20698983
- Dscam1 (Down syndrome cell adhesion molecule 1): (embryonic stage 17, immunohistochemistry) PMID:36454543; (embryonic stage 16, immunohistochemistry) PMID:36454543

Structure: embryonic/larval ventricular ganglion
A cluster of about 10 neurons whose somata are associated with the embryonic/larval proventriculus. Short axons projecting posteriorly from this structure fan out over the surface of the proventriculus.
Identifier: FBbt:00002638
Synonyms: larval ventricular ganglion
Parent terms: is a proventricular ganglion; is a anterior ectoderm derivative; part of embryonic/larval stomatogastric nervous system
